Organism: Gallus gallus
Source: Gene Ontology annotations
Aspect: biological process
Evidence codes: IBA biological aspect of ancestor; IEA electronic annotation

Genes annotated directly (3):
- DIABLO (diablo IAP-binding mitochondrial protein): involved in, IBA
- UACA (uveal autoantigen with coiled-coil domains and ankyrin repeats): involved in, IBA
- MAP3K5 (mitogen-activated protein kinase kinase kinase 5): involved in, IBA; IEA

Genes annotated directly: involved in, IEA (6):
- CYP1B1 (cytochrome P450 family 1 subfamily B member 1)
- PDK1 (pyruvate dehydrogenase kinase 1)
- STK24 (serine/threonine kinase 24)
- ARL6IP5 (ADP ribosylation factor like GTPase 6 interacting protein 5)
- ZNF622 (zinc finger protein 622)
- GSKIP (GSK3B interacting protein)

Further genes annotated to more specific terms (3):
- A0A8V0XAB0
- PDCD10 (programmed cell death 10)
- STK25 (serine/threonine kinase 25)

GO term: intrinsic apoptotic signaling pathway in response to oxidative stress
The series of molecular signals in which an intracellular signal is conveyed to trigger the apoptotic death of a cell. The pathway is induced in response to oxidative stress, a state often resulting from exposure to high levels of reactive oxygen species, and ends when the execution phase of apoptosis is triggered.
Identifier: GO:0008631
Synonyms: oxidative stress-induced intrinsic apoptotic signaling pathway
Parent terms: is a intrinsic apoptotic signaling pathway
Child terms with annotated genes: neuron intrinsic apoptotic signaling pathway in response to oxidative stress (2); intrinsic apoptotic signaling pathway in response to hydrogen peroxide (2)
